igf2a
Danio rerio, FishEnrichr library GO Biological Process 2018

Set type: genes annotated to a Gene Ontology biological process

Genes (53):
acta1b acvr1l apela atp1a1a bicdl1 col8a1a cox5aa cox5ab csf3a csf3r dand5 dharma dkk1b efnb1 epb41b etnppl etsrp etv6 faslg fstl1a fstl1b gtpbp3 hnf1ba hps5 irak3
lamb1a lclat1 lft1 lmo4a loxl5b myct1a myh7 ndr2 ndrg4 nkx2 scarb2a sema3d slc25a37 smo sox32 sptb supt6h surf1 tal1 tbx3a tbx5a tdgf1 tead1a tead1b tead3a
tead3b twsg1b znf219
